GO term: pericentric heterochromatin
Species: Candidozyma auris
Database: Gene Ontology annotations
Description: Heterochromatin that is located adjacent to the CENP-A rich centromere 'central core' and characterized by methylated H3 histone at lysine 9 (H3K9me2/H3K9me3).
Identifier: GO:0005721
Synonyms: centric heterochromatin; centromeric heterochromatin
Parent terms: is a heterochromatin; part of chromosome, centromeric region
Aspect: cellular component
Evidence codes: IEA electronic annotation

Genes annotated directly: located in, IEA (17):
B9J08_001236 B9J08_003368 RPB2 B9J08_002072 B9J08_001130 B9J08_003207 B9J08_001173 B9J08_000752 B9J08_001557 B9J08_003814 B9J08_002917 B9J08_005144 B9J08_003426 B9J08_004881 B9J08_003239 B9J08_002059 B9J08_004426
